thyroxine
Homo sapiens, Harmonizome dataset GeneRIF Biological Term Annotations

An iodothyronine compound having iodo substituents at the 3-, 3'-, 5- and 5'-positions. (Chemical Entities of Biological Interest Ontology, CHEBI_30660)

Set type: biological term
Association: gene-biological term associations from literature-supported statements describing functions of genes
Measurement: association by literature curation

Genes (15):
ADIPOQ, AKR1B1, DIO1, DIO2, DIO3, FGF2, FOXE1, IL6, NR1D1, SERPINA6, SERPINA7, SLC16A2, THRA, THRB, TTR
